# lymphatic system disease

Organism: Homo sapiens
Source: DISEASES (Jensen lab), knowledge channel; confidence from 1 to 5

An immune system disease that is located in the lymphatic system.

Genes annotated directly (10):
- ACTB (actin beta): confidence 2, AmyCo
- ACTG1 (actin gamma 1): confidence 2, AmyCo
- KRT1 (keratin 1): confidence 3, AmyCo
- KRT14 (keratin 14): confidence 3, AmyCo
- KRT5 (keratin 5): confidence 3, AmyCo
- PRF1 (perforin 1): confidence 4, UniProtKB-KW
- SAA1 (serum amyloid A1): confidence 4, AmyCo
- SAA2 (serum amyloid A2): confidence 4, AmyCo
- STX11 (syntaxin 11): confidence 4, UniProtKB-KW
- UNC13D (unc-13 homolog D): confidence 4, UniProtKB-KW

Genes annotated directly: confidence 5, MedlinePlus (9):
MYD88, ITPKC, MAP2K1, CCBE1, FLT4, FAT4, MAP3K1, BRAF, CXCR4

Further genes annotated to more specific terms (75):
AAMP, ABCB7, ACVR2B, ADA, B2M, BTK, CASP10, CCND1, CD19, CD81, CFAP45, CFAP52, CFAP53, CFC1, CIROP, CIROZ, CITED2, COMT, CR2, CRELD1, CTLA4, DAND5, DNAH11, DNAH5, DNAI1,
FAS, FASLG, FCRL4, FGFR3, FOXC2, FOXH1, GALNT11, GATA4, GDF1, ICOS, IKZF1, IL21, IRF4, KRAS, LEFTY2, LIG4, LRBA, MAF, MAGT1, MLPH, MMP21, MNS1, MS4A1, MYO5A, NAT10,
NFKB1, NFKB2, NKX2-5, NOD2, NODAL, NPC1, NPC2, NRAS, PIK3CD, PKD1L1, PRKCD, PWWP3A, RAB27A, SESN1, SHROOM3, SLC29A3, SMAD2, SMPD1, STAT3, TBX1, TNFRSF13B, TNFRSF13C, TSC1, TSC2, ZIC3

Identifier: DOID:75
Synonyms: disease of lympoid system; disorder of lymphatic system; disorder of lymph node and lymphatics; disorder of lymphoid system; lymphangiopathy; lymphatic disease
Parent terms: is a immune system disease; is a Hemic and Lymphatic Diseases
Child terms with annotated genes: lymphatic system cancer (19); Hennekam syndrome (2); lymphoproliferative syndrome (46); splenic disease (28); histiocytosis (13); lymphedema (4); Lymphatic Abnormalities (5); Lymphangiectasis (2); lymph node disease (1)
